RUNX1-IT1 (RUNX1 intronic transcript 1)
Homo sapiens, LncTarD

Positively regulated targets (3):
- Ki67: Colorectal cancer, cell proliferation(-);cell migration(-);apoptosis process(+); PMID 30499136
- MMP9 (matrix metallopeptidase 9): Colorectal cancer, cell proliferation(-);cell migration(-);apoptosis process(+); PMID 30499136
- PCNA (proliferating cell nuclear antigen): Colorectal cancer, cell proliferation(-);cell migration(-);apoptosis process(+); PMID 30499136
